Disease: Substance abuse problem
Species: Homo sapiens
Database: DisGeNET, curated associations
UMLS: C0740858
Class: Mental or Behavioral Dysfunction

Associated genes (116):
- DRD2 (dopamine receptor D2): score 0.40; CTD; 1 papers
- CNR1 (cannabinoid receptor 1): score 0.34; CTD; 3 papers
- SLC6A4 (solute carrier family 6 member 4): score 0.34; CTD; 1 papers
- FAAH (fatty acid amide hydrolase): score 0.32; CTD; 2 papers
- NRCAM (neuronal cell adhesion molecule): score 0.32; CTD; 1 papers
- ASTN1 (astrotactin 1): score 0.31; PSYGENET; 1 papers
- CDH13 (cadherin 13): score 0.31; CTD; 1 papers
- CYP2D6 (cytochrome P450 family 2 subfamily D member 6 (gene/pseudogene)): score 0.31; CTD; 1 papers
- GRM5 (glutamate metabotropic receptor 5): score 0.31; CTD; 1 papers
- NPY (neuropeptide Y): score 0.31; CTD; 1 papers
- ADARB2 (adenosine deaminase RNA specific B2 (inactive)): score 0.30; CTD; 1 papers
- ATP1B1 (ATPase Na+/K+ transporting subunit beta 1): score 0.30; CTD; 1 papers
- CFTR (CF transmembrane conductance regulator): score 0.30; CTD; 1 papers
- CHRM2 (cholinergic receptor muscarinic 2): score 0.30; CTD; 1 papers
- CHRNA5 (cholinergic receptor nicotinic alpha 5 subunit): score 0.30; CTD; 1 papers
- DDX1 (DEAD-box helicase 1): score 0.30; CTD; 1 papers
- DNAH8 (dynein axonemal heavy chain 8): score 0.30; CTD; 1 papers
- DOCK1 (dedicator of cytokinesis 1): score 0.30; CTD; 1 papers
- DSCAM (DS cell adhesion molecule): score 0.30; CTD; 1 papers
- EHHADH (enoyl-CoA hydratase and 3-hydroxyacyl CoA dehydrogenase): score 0.30; CTD; 1 papers
- ETV6 (ETS variant transcription factor 6): score 0.30; CTD; 1 papers
- FHIT (fragile histidine triad diadenosine triphosphatase): score 0.30; CTD; 1 papers
- GRIA4 (glutamate ionotropic receptor AMPA type subunit 4): score 0.30; CTD; 1 papers
- GRIK2 (glutamate ionotropic receptor kainate type subunit 2): score 0.30; CTD; 1 papers
- GRM7 (glutamate metabotropic receptor 7): score 0.30; CTD; 1 papers
- INSR (insulin receptor): score 0.30; CTD; 1 papers
- AFF3 (ALF transcription elongation factor 3): score 0.30; CTD; 1 papers
- ABLIM1 (actin binding LIM protein 1): score 0.30; CTD; 1 papers
- MSRA (methionine sulfoxide reductase A): score 0.30; CTD; 1 papers
- MYO6 (myosin VI): score 0.30; CTD; 1 papers
- OPRD1 (opioid receptor delta 1): score 0.30; CTD; 2 papers
- OPRM1 (opioid receptor mu 1): score 0.30; CTD; 1 papers
- PBX1 (PBX homeobox 1): score 0.30; CTD; 1 papers
- PDE1C (phosphodiesterase 1C): score 0.30; CTD; 1 papers
- PMAIP1 (phorbol-12-myristate-13-acetate-induced protein 1): score 0.30; CTD; 1 papers
- PRKCE (protein kinase C epsilon): score 0.30; CTD; 1 papers
- PRKCH (protein kinase C eta): score 0.30; CTD; 1 papers
- QSOX1 (quiescin sulfhydryl oxidase 1): score 0.30; CTD; 1 papers
- RAD51B (RAD51 paralog B): score 0.30; CTD; 1 papers
- SLC10A2 (solute carrier family 10 member 2): score 0.30; CTD; 1 papers
- SLC22A3 (solute carrier family 22 member 3): score 0.30; CTD; 1 papers
- EIPR1 (EARP complex and GARP complex interacting protein 1): score 0.30; CTD; 1 papers
- CSRP3 (cysteine and glycine rich protein 3): score 0.30; CTD; 1 papers
- BCAR3 (BCAR3 adaptor protein, NSP family member): score 0.30; CTD; 1 papers
- MKNK1 (MAPK interacting serine/threonine kinase 1): score 0.30; CTD; 1 papers
- PRPF4 (pre-mRNA splicing tri-snRNP complex factor PRPF4): score 0.30; CTD; 1 papers
- PIWIL1 (piwi like RNA-mediated gene silencing 1): score 0.30; CTD; 1 papers
- NRXN3 (neurexin 3): score 0.30; CTD; 1 papers
- AKAP7 (A-kinase anchoring protein 7): score 0.30; CTD; 1 papers
- CXCL14 (C-X-C motif chemokine ligand 14): score 0.30; CTD; 1 papers
- CHD1L (chromodomain helicase DNA binding protein 1 like): score 0.30; CTD; 1 papers
- SLK (STE20 like kinase): score 0.30; CTD; 1 papers
- FARP1 (FERM, ARH/RhoGEF and pleckstrin domain protein 1): score 0.30; CTD; 1 papers
- PATJ (PATJ crumbs cell polarity complex component): score 0.30; CTD; 1 papers
- ABCC4 (ATP binding cassette subfamily C member 4 (PEL blood group)): score 0.30; CTD; 1 papers
- KLF12 (KLF transcription factor 12): score 0.30; CTD; 1 papers
- PLA2R1 (phospholipase A2 receptor 1): score 0.30; CTD; 1 papers
- LIMCH1 (LIM and calponin homology domains 1): score 0.30; CTD; 1 papers
- SAMD4A (sterile alpha motif domain containing 4A): score 0.30; CTD; 1 papers
- XPO6 (exportin 6): score 0.30; CTD; 1 papers
- FKBP15 (FKBP prolyl isomerase family member 15): score 0.30; CTD; 1 papers
- SYNE1 (spectrin repeat containing nuclear envelope protein 1): score 0.30; CTD; 1 papers
- RHBDD3 (rhomboid domain containing 3): score 0.30; CTD; 1 papers
- TIAM2 (TIAM Rac1 associated GEF 2): score 0.30; CTD; 1 papers
- FAM184B (family with sequence similarity 184 member B): score 0.30; CTD; 1 papers
- CTNNA3 (catenin alpha 3): score 0.30; CTD; 1 papers
- CD274 (CD274 molecule): score 0.30; CTD; 1 papers
- NME7 (NME/NM23 family member 7): score 0.30; CTD; 1 papers
- POLR1D (RNA polymerase I and III subunit D): score 0.30; CTD; 1 papers
- SLC45A2 (solute carrier family 45 member 2): score 0.30; CTD; 1 papers
- MPC1 (mitochondrial pyruvate carrier 1): score 0.30; CTD; 1 papers
- CHCHD3 (coiled-coil-helix-coiled-coil-helix domain containing 3): score 0.30; CTD; 1 papers
- APPL2 (adaptor protein, phosphotyrosine interacting with PH domain and leucine zipper 2): score 0.30; CTD; 1 papers
- CCDC91 (coiled-coil domain containing 91): score 0.30; CTD; 1 papers
- PACS1 (phosphofurin acidic cluster sorting protein 1): score 0.30; CTD; 1 papers
- FRMD4A (FERM domain containing 4A): score 0.30; CTD; 1 papers
- WDR11 (WD repeat domain 11): score 0.30; CTD; 1 papers
- PARVA (parvin alpha): score 0.30; CTD; 1 papers
- MYO5C (myosin VC): score 0.30; CTD; 1 papers
- TENM2 (teneurin transmembrane protein 2): score 0.30; CTD; 1 papers
- GBA3 (glucosylceramidase beta 3 (gene/pseudogene)): score 0.30; CTD; 1 papers
- XYLT1 (xylosyltransferase 1): score 0.30; CTD; 1 papers
- CSMD1 (CUB and Sushi multiple domains 1): score 0.30; CTD; 1 papers
- CDCP1 (CUB domain containing protein 1): score 0.30; CTD; 1 papers
- PCDH15 (protocadherin related 15): score 0.30; CTD; 1 papers
- FAM184A (family with sequence similarity 184 member A): score 0.30; CTD; 1 papers
- ZNF385D (zinc finger protein 385D): score 0.30; CTD; 1 papers
- TTC21B (tetratricopeptide repeat domain 21B): score 0.30; CTD; 1 papers
- THSD4 (thrombospondin type 1 domain containing 4): score 0.30; CTD; 1 papers
- SEMA6D (semaphorin 6D): score 0.30; CTD; 1 papers
- CSRNP3 (cysteine and serine rich nuclear protein 3): score 0.30; CTD; 1 papers
- ZNF606 (zinc finger protein 606): score 0.30; CTD; 1 papers
- FHOD3 (formin homology 2 domain containing 3): score 0.30; CTD; 1 papers
- COLEC12 (collectin subfamily member 12): score 0.30; CTD; 1 papers
- LRMDA (leucine rich melanocyte differentiation associated): score 0.30; CTD; 1 papers
- RTL6 (retrotransposon Gag like 6): score 0.30; CTD; 1 papers
- HYCC1 (hyccin PI4KA lipid kinase complex subunit 1): score 0.30; CTD; 1 papers
- AGBL4 (AGBL carboxypeptidase 4): score 0.30; CTD; 1 papers
- ZNF804A (zinc finger protein 804A): score 0.30; CTD; 1 papers
- CADPS2 (calcium dependent secretion activator 2): score 0.30; CTD; 1 papers
- SLC2A13 (solute carrier family 2 member 13): score 0.30; CTD; 1 papers
- XKR4 (XK related 4): score 0.30; CTD; 1 papers
- CSMD3 (CUB and Sushi multiple domains 3): score 0.30; CTD; 1 papers
- ANO4 (anoctamin 4): score 0.30; CTD; 1 papers
- BPIFA2 (BPI fold containing family A member 2): score 0.30; CTD; 1 papers
- MACROD2 (mono-ADP ribosylhydrolase 2): score 0.30; CTD; 1 papers
- MPP7 (MAGUK p55 scaffold protein 7): score 0.30; CTD; 1 papers
- SPMIP5 (sperm microtubule inner protein 5): score 0.30; CTD; 1 papers
- LDLRAD3 (low density lipoprotein receptor class A domain containing 3): score 0.30; CTD; 1 papers
- OR51E1 (olfactory receptor family 51 subfamily E member 1): score 0.30; CTD; 1 papers
- C19orf18 (chromosome 19 open reading frame 18): score 0.30; CTD; 1 papers
- ZNF366 (zinc finger protein 366): score 0.30; CTD; 1 papers
- CERS6 (ceramide synthase 6): score 0.30; CTD; 1 papers
- HSPA12A (heat shock protein family A (Hsp70) member 12A): score 0.30; CTD; 1 papers
- TMPRSS7 (transmembrane serine protease 7): score 0.30; CTD; 1 papers
- C5orf63 (chromosome 5 open reading frame 63): score 0.30; CTD; 1 papers
